Disease: autosomal dominant nonsyndromic deafness 76
Species: Mus musculus
Database: Alliance of Genome Resources disease annotations
Description: An autosomal dominant nonsyndromic deafness characterized by progressive or nonprogressive hearing loss with variable age at onset and typically is more severe at higher frequencies that has material basis in heterozygous mutation in the PLS1 gene on chromosome 3q23.
Identifier: DOID:0112167
Synonyms: autosomal dominant deafness 76; DFNA76; HEARING LOSS, AUTOSOMAL DOMINANT 76; PLS1-RELATED CONDITION
Parent terms: is a autosomal dominant nonsyndromic deafness
Evidence codes: IEA electronic annotation

Associated genes (1):
- Pls1 (plastin 1 (I-isoform)): implicated via orthology, IEA based on PLS1 (Hsa)
